Organism: Homo sapiens
Source: Harmonizome dataset GWASdb SNP-Disease Associations
Set type: disease
Association: gene-disease associations by manual GWAS curation
Measurement: genetic association by data aggregation from genome-wide association and other genetic association studies

Genes (16):
ATOH7, CDKN2B, DCLK1, CHEK2, BCAS3, RERE, MYPN, RFTN1, LRP1B, ARID3A, SCFD2, DENND2A, TSHR, ESRRG, PEX14, MYH9

Gene set: cranial nerve disease
A neuropathy that is located_in one of the twelve cranial nerves. (Human Disease Ontology, DOID_5656)
Link: http://jjwanglab.org/gwasdb/gwasdb2/gwasdb2/go_trait/DOID:5656
